Compound: 7-Ohdpat
Species: Homo sapiens
Database: DSigDB
Evidence: PubChem bioassay activity

Targets (1):
- DRD1 (dopamine receptor D1): Potency 0.1458 uM
